RMUGS OVARY
Homo sapiens, Enrichr library Cancer Cell Line Encyclopedia

Set type: genes highly expressed in a cancer cell line relative to other lines
Resource: https://portals.broadinstitute.org/ccle/home

Genes (154):
TTYH1, SPRR3, PPP2R2B, OR12D3, CYP11A1, SLC22A14, TNNI2, MDGA1, LOC100506397, LOC100652995, CYP1A2, TRIM29, OR10J1, A2ML1, DTNB, SULT1A2, ATP6V1B1, KLK8, ODAPH, DIO2, TAC3, CCDC197, TREML3P, SLC22A12, FLVCR2,
SORCS2, RHOV, ADGRF4, TMEM40, NECAB2, PRR30, THSD7A, SLC5A5, LOC100506540, P2RX2, EGFLAM-AS2, TEX44, BNIPL, HTR2C, LYPD3, LINC00319, ABO, DUSP11, EML2, TINCR, LOC100506195, SMIM2-AS1, SLC46A1, CACNG1, LY6G6E,
ABCG2, PFN4, TGM1, ADAMTSL4, EDC3, BCAR4, CACNG4, ST20-AS1, OPA3, MGC16075, SOD3, ACKR2, OSGIN1, SYT16, LOC100505851, GJA5, PHEX, NLRP13, LINC01553, INHA, LINC01555, OR2J3, LRRC43, HCRT, CHP2,
TTC22, LOC285095, ZNF576, GJA10, LOC100505710, KCNT1, ANGPT4, ANKRD2, CRYBG2, WDR73, UTS2R, LOC285819, GJB5, ABCA12, OSBP2, LOC100292680, NRG4, TMEM105, HRG, CYP4F11, LOC100506696, GYS1, FOLR1, LOC440173, CIMAP2,
GLP2R, DSCR4, NT5DC4, CIMAP1A, SLC5A8, CD99P1, LY6G6C, MYH15, IL36RN, LOC100507288, ALPP, KLF8, BCO1, KLK5, MB, CXorf58, TMEM234, VGLL1, CLIC5, UPK3B, LGI2, RGS9BP, LOC100507277, SLC36A1, PP14571,
CAPN6, IFITM10, CGA, KIAA0319, LOC100130815, ITPKC, MOCS1, MAP3K10, CSF2RA, DAO, STS, COL19A1, GRAMD2A, FAM221B, LOC100129827, SLC27A6, SYT8, WNT6, GSEC, LOC730227, IQCF4P, MYORG, OR2F1, LOC283089, MOB3C,
CIMIP2B, C1QTNF6, LOC100652888, UPK2
